Organism: Gallus gallus
Source: Gene Ontology annotations
Aspect: molecular function
Evidence codes: IEA electronic annotation

Genes annotated directly (1):
- COQ6 (coenzyme Q6, monooxygenase): enables, IEA

GO term: 2-methoxy-6-polyprenolphenol 4-hydroxylase activity
Catalysis of the reaction: 2-methoxy-6-(all-trans-polyprenyl)phenol + 2 reduced [2Fe-2S]-[ferredoxin] + O2 + 2 H+ = 2-methoxy-6-(all-trans-polyprenyl)benzene-1,4-diol + 2 oxidized [2Fe-2S]-[ferredoxin] + H2O.
Identifier: GO:0120538
Parent terms: is a oxidoreductase activity, acting on paired donors, with incorporation or reduction of molecular oxygen, reduced iron-sulfur protein as one donor, and incorporation of one atom of oxygen
